2-AMINO-ANTHRAQUINONE
Homo sapiens, DGIdb

Targets (6):
- AHR (aryl hydrocarbon receptor): DTC
- CYP3A4 (cytochrome P450 family 3 subfamily A member 4): DTC
- NFE2L2 (NFE2 like bZIP transcription factor 2): DTC
- RAB9A (RAB9A, member RAS oncogene family): DTC
- SMN1 (survival of motor neuron 1, telomeric): DTC
- SMN2 (survival of motor neuron 2, centromeric): DTC
